microRNA set: FPR1
Species: Homo sapiens
Database: miEAA, miRTarBase mature

microRNAs (92):
hsa-let-7a-5p, hsa-let-7b-5p, hsa-let-7c-5p, hsa-let-7d-5p, hsa-let-7e-5p, hsa-let-7f-5p, hsa-let-7g-5p, hsa-let-7i-5p, hsa-miR-103a-2-5p, hsa-miR-1200, hsa-miR-1224-3p, hsa-miR-1228-3p, hsa-miR-1238-5p, hsa-miR-1260a, hsa-miR-1260b, hsa-miR-1297, hsa-miR-1304-3p, hsa-miR-1306-5p, hsa-miR-188-3p, hsa-miR-197-3p, hsa-miR-1976, hsa-miR-202-3p, hsa-miR-202-5p, hsa-miR-2117, hsa-miR-2277-3p,
hsa-miR-24-3p, hsa-miR-26a-5p, hsa-miR-26b-3p, hsa-miR-26b-5p, hsa-miR-3119, hsa-miR-3156-3p, hsa-miR-3173-3p, hsa-miR-3187-3p, hsa-miR-3192-3p, hsa-miR-3202, hsa-miR-326, hsa-miR-330-5p, hsa-miR-335-5p, hsa-miR-337-3p, hsa-miR-342-3p, hsa-miR-382-3p, hsa-miR-383-3p, hsa-miR-3927-5p, hsa-miR-4273, hsa-miR-4279, hsa-miR-4284, hsa-miR-4292, hsa-miR-4293, hsa-miR-4308, hsa-miR-4324,
hsa-miR-4428, hsa-miR-4435, hsa-miR-4458, hsa-miR-4465, hsa-miR-4481, hsa-miR-4500, hsa-miR-4502, hsa-miR-4533, hsa-miR-4687-3p, hsa-miR-4701-5p, hsa-miR-4716-5p, hsa-miR-4722-3p, hsa-miR-4745-5p, hsa-miR-4755-3p, hsa-miR-4758-5p, hsa-miR-4762-3p, hsa-miR-4772-3p, hsa-miR-4778-3p, hsa-miR-4781-3p, hsa-miR-4786-5p, hsa-miR-483-3p, hsa-miR-486-5p, hsa-miR-498-5p, hsa-miR-514a-5p, hsa-miR-516a-5p,
hsa-miR-544b, hsa-miR-548s, hsa-miR-5693, hsa-miR-588, hsa-miR-6079, hsa-miR-6727-3p, hsa-miR-6747-3p, hsa-miR-6791-5p, hsa-miR-6823-5p, hsa-miR-6849-3p, hsa-miR-6890-3p, hsa-miR-6891-5p, hsa-miR-7113-3p, hsa-miR-7156-5p, hsa-miR-7162-3p, hsa-miR-7977, hsa-miR-98-5p
